microRNA set: KCNN3
Species: Homo sapiens
Database: miEAA, NPInter mature

microRNAs (27):
hsa-miR-101-3p, hsa-miR-1271-5p, hsa-miR-128-3p, hsa-miR-1285-3p, hsa-miR-149-3p, hsa-miR-155-3p, hsa-miR-182-3p, hsa-miR-19a-3p, hsa-miR-19b-1-5p, hsa-miR-19b-2-5p, hsa-miR-2052, hsa-miR-216a-3p, hsa-miR-27a-3p, hsa-miR-27b-3p, hsa-miR-3064-5p, hsa-miR-31-3p, hsa-miR-3681-3p, hsa-miR-382-3p, hsa-miR-4265, hsa-miR-4296, hsa-miR-4322, hsa-miR-486-3p, hsa-miR-496, hsa-miR-612, hsa-miR-622,
hsa-miR-6504-5p, hsa-miR-96-3p
